# negative regulation of endothelial cell differentiation

Organism: Mus musculus
Source: Gene Ontology annotations
Aspect: biological process
Evidence codes: IDA direct assay; IEA electronic annotation; IMP mutant phenotype; ISO sequence orthology

Any process that stops, prevents, or reduces the frequency, rate or extent of endothelial cell differentiation.

Genes annotated directly (8):
- Acvrl1 (activin A receptor, type II-like 1): involved in, IDA PMID:20406889
- Dsg2 (desmoglein 2): involved in, IEA; ISO
- Id1 (inhibitor of DNA binding 1, HLH protein): involved in, ISO
- Jag1 (jagged 1): involved in, IDA PMID:25535084
- Notch4 (notch 4): involved in, IMP PMID:11344305
- Tgfbr1 (transforming growth factor, beta receptor I): involved in, ISO
- Vhl (von Hippel-Lindau tumor suppressor): acts upstream of or within, IMP (occurs in pancreas; negatively regulates endothelial cell differentiation) PMID:25186293
- Zeb1 (zinc finger E-box binding homeobox 1): involved in, IEA; ISO

Further genes annotated to more specific terms (4):
- Foxj2 (forkhead box J2)
- Rhob (ras homolog family member B)
- S1pr3 (sphingosine-1-phosphate receptor 3)
- Vegfa (vascular endothelial growth factor A)

Identifier: GO:0045602
Synonyms: down regulation of endothelial cell differentiation; down-regulation of endothelial cell differentiation; downregulation of endothelial cell differentiation
Parent terms: is a negative regulation of epithelial cell differentiation; is a regulation of endothelial cell differentiation
Regulates: negatively regulates endothelial cell differentiation
Child terms with annotated genes: negative regulation of blood vessel endothelial cell differentiation (1); negative regulation of endothelial cell development (3)
